Relations of Homo sapiens APOH in curated interaction databases, through Pathway Commons

APOH interacts with AGPAT1 (BioGRID) [PMID 33961781]; AKT1 (IntAct/BioGRID) [PMID 18230642, 18624398]; ANXA2 (BioGRID/HPRD) [PMID 10809787]; ATP4A (BioGRID) [PMID 17255364]; CCR1 (BioGRID) [PMID 33961781]; CDC42 (IntAct/BioGRID) [PMID 18230642, 18624398]; CLEC4G (IntAct/BioGRID) [PMID 18230642, 18624398]; ESR1 (IntAct/BioGRID) [PMID 31527615]; F10 (HPRD) [PMID 8460120]; F12 (HPRD) [PMID 3361230]; FLNA (IntAct/BioGRID) [PMID 28514442]; GEM (IntAct/BioGRID) [PMID 18230642, 18624398]; GNG8 (BioGRID) [PMID 33961781]; GRB2 (IntAct/BioGRID) [PMID 18230642, 18624398]; HNF1A (BIND) [PMID 14988562]; HNF4A (BIND) [PMID 14988562]; LAMP2 (IntAct) [PMID 32814053]; LDLR (IntAct/DIP) [PMID 20223219]; LPA (BIND/IntAct/HPRD) [PMID 9269765]; LRP2 (BioGRID/HPRD) [PMID 9727058]; LRP8 (BioGRID/HPRD) [PMID 12807892]; MBL2 (IntAct) [PMID 32759297]; OGT (BioGRID) [PMID 32994395]; ONECUT1 (BIND) [PMID 14988562]; PF4 (IntAct) [PMID 19805618].
APOH interacts with PINK1 (BioGRID) [PMID 33961781]; PLG (IntAct/HPRD) [PMID 9596664, 16480936]; RBBP6 (IntAct/BioGRID) [PMID 18230642, 18624398]; SAV1 (IntAct) [PMID 22570112]; SH3GLB1 (IntAct) [PMID 32814053]; ST6GALNAC6 (BioGRID) [PMID 33961781]; TP53 (IntAct/BioGRID) [PMID 18230642, 18624398, 32807901]; TPM1 (IntAct) [PMID 19805618]; ZRANB1 (BioGRID) [PMID 35944360].